# DDB2

Organism: Homo sapiens
Source: miEAA, miRTarBase mature

microRNAs (3):
- hsa-miR-155-5p
- hsa-miR-26b-5p
- hsa-miR-675-5p
